response to carbohydrate
Homo sapiens, Harmonizome dataset GO Biological Process Annotations 2015

Any process that results in a change in state or activity of a cell or an organism (in terms of movement, secretion, enzyme production, gene expression, etc.) as a result of a carbohydrate stimulus. (Gene Ontology, GO_0009743)

Link: http://amigo.geneontology.org/amigo/term/GO:0009743
Set type: biological process

Genes (134):
- PRKACA (protein kinase cAMP-activated catalytic subunit alpha)
- CPB2 (carboxypeptidase B2)
- LGALS1 (galectin 1)
- MAP2K6 (mitogen-activated protein kinase kinase 6)
- TH (tyrosine hydroxylase)
- HNF4A (hepatocyte nuclear factor 4 alpha)
- GPX1 (glutathione peroxidase 1)
- NOX4 (NADPH oxidase 4)
- PTGS2 (prostaglandin-endoperoxide synthase 2)
- NKX2-2 (NK2 homeobox 2)
- SLC26A6 (solute carrier family 26 member 6)
- GIPR (gastric inhibitory polypeptide receptor)
- GCKR (glucokinase regulator)
- SOD2 (superoxide dismutase 2)
- PTPRN (protein tyrosine phosphatase receptor type N)
- PRKCB (protein kinase C beta)
- COL6A2 (collagen type VI alpha 2 chain)
- TGFBR2 (transforming growth factor beta receptor 2)
- RACK1 (receptor for activated C kinase 1)
- NPTX1 (neuronal pentraxin 1)
- SERPINF1 (serpin family F member 1)
- ICAM1 (intercellular adhesion molecule 1)
- GATA4 (GATA binding protein 4)
- NCF2 (neutrophil cytosolic factor 2)
- SLC34A2 (solute carrier family 34 member 2)
- ILDR2 (immunoglobulin like domain containing receptor 2)
- TCF7L2 (transcription factor 7 like 2)
- ADIPOQ (adiponectin, C1Q and collagen domain containing)
- FKBP1B (FKBP prolyl isomerase 1B)
- PDX1 (pancreatic and duodenal homeobox 1)
- ERCC1 (ERCC excision repair 1, endonuclease non-catalytic subunit)
- CDKN1B (cyclin dependent kinase inhibitor 1B)
- SELENOS (selenoprotein S)
- P2RX2 (purinergic receptor P2X 2)
- MLXIPL (MLX interacting protein like)
- GJD3 (gap junction protein delta 3)
- PKLR (pyruvate kinase L/R)
- ACTR3 (actin related protein 3)
- PAX2 (paired box 2)
- NKX6-1 (NK6 homeobox 1)
- SOX4 (SRY-box transcription factor 4)
- ME1 (malic enzyme 1)
- PTEN (phosphatase and tensin homolog)
- CMA1 (chymase 1)
- CYBA (cytochrome b-245 alpha chain)
- TGFB1 (transforming growth factor beta 1)
- STAR (steroidogenic acute regulatory protein)
- GYS2 (glycogen synthase 2)
- GPER1 (G protein-coupled estrogen receptor 1)
- SPARC (secreted protein acidic and cysteine rich)
- SLC2A5 (solute carrier family 2 member 5)
- PTK2B (protein tyrosine kinase 2 beta)
- PRLH (prolactin releasing hormone)
- THBS1 (thrombospondin 1)
- GIP (gastric inhibitory polypeptide)
- APOB (apolipoprotein B)
- GLUL (glutamate-ammonia ligase)
- GRIK5 (glutamate ionotropic receptor kainate type subunit 5)
- ACVR1C (activin A receptor type 1C)
- UCP2 (uncoupling protein 2)
- MDM2 (MDM2 proto-oncogene)
- SLC30A8 (solute carrier family 30 member 8)
- SIDT2 (SID1 transmembrane family member 2)
- NEUROD1 (neuronal differentiation 1)
- CYP11A1 (cytochrome P450 family 11 subfamily A member 1)
- TXNIP (thioredoxin interacting protein)
- VAMP2 (vesicle associated membrane protein 2)
- SLC29A1 (solute carrier family 29 member 1 (Augustine blood group))
- EIF2B3 (eukaryotic translation initiation factor 2B subunit gamma)
- PFKFB2 (6-phosphofructo-2-kinase/fructose-2,6-biphosphatase 2)
- GPAM (glycerol-3-phosphate acyltransferase, mitochondrial)
- ENSA (endosulfine alpha)
- VCAM1 (vascular cell adhesion molecule 1)
- TRH (thyrotropin releasing hormone)
- EIF2B5 (eukaryotic translation initiation factor 2B subunit epsilon)
- PPARD (peroxisome proliferator activated receptor delta)
- BAD (BCL2 associated agonist of cell death)
- RMI1 (RecQ mediated genome instability 1)
- PRKCA (protein kinase C alpha)
- IL1B (interleukin 1 beta)
- ANGPT2 (angiopoietin 2)
- IRS2 (insulin receptor substrate 2)
- GJB6 (gap junction protein beta 6)
- APOM (apolipoprotein M)
- GPLD1 (glycosylphosphatidylinositol specific phospholipase D1)
- MAP2K4 (mitogen-activated protein kinase kinase 4)
- TJP1 (tight junction protein 1)
- ZNF236 (zinc finger protein 236)
- ERN1 (endoplasmic reticulum to nucleus signaling 1)
- XBP1 (X-box binding protein 1)
- SESN2 (sestrin 2)
- KCNJ11 (potassium inwardly rectifying channel subfamily J member 11)
- SMAD2 (SMAD family member 2)
- SARM1 (sterile alpha and TIR motif containing 1)
- TXN2 (thioredoxin 2)
- EIF2B1 (eukaryotic translation initiation factor 2B subunit alpha)
- PCK2 (phosphoenolpyruvate carboxykinase 2, mitochondrial)
- EIF2B4 (eukaryotic translation initiation factor 2B subunit delta)
- PDK3 (pyruvate dehydrogenase kinase 3)
- CALCRL (calcitonin receptor like receptor)
- PAX6 (paired box 6)
- SREBF1 (sterol regulatory element binding transcription factor 1)
- EIF2B2 (eukaryotic translation initiation factor 2B subunit beta)
- NR0B2 (nuclear receptor subfamily 0 group B member 2)
- OXT (oxytocin/neurophysin I prepropeptide)
- APOC3 (apolipoprotein C3)
- NR1H4 (nuclear receptor subfamily 1 group H member 4)
- UCN3 (urocortin 3)
- LYN (LYN proto-oncogene, Src family tyrosine kinase)
- MAFA (MAF bZIP transcription factor A)
- P2RX3 (purinergic receptor P2X 3)
- LEP (leptin)
- APOA2 (apolipoprotein A2)
- HNF1B (HNF1 homeobox B)
- MAP2K7 (mitogen-activated protein kinase kinase 7)
- GFPT1 (glutamine--fructose-6-phosphate transaminase 1)
- PFKL (phosphofructokinase, liver type)
- SIN3A (SIN3 transcription regulator family member A)
- RPS6KB1 (ribosomal protein S6 kinase B1)
- CCN2 (cellular communication network factor 2)
- ACVR2B (activin A receptor type 2B)
- AACS (acetoacetyl-CoA synthetase)
- RPS6KA2 (ribosomal protein S6 kinase A2)
- EGR1 (early growth response 1)
- SLC6A1 (solute carrier family 6 member 1)
- GJA1 (gap junction protein alpha 1)
- ITGA2 (integrin subunit alpha 2)
- CTSV (cathepsin V)
- CYP7A1 (cytochrome P450 family 7 subfamily A member 1)
- GAS6 (growth arrest specific 6)
- SFTPC (surfactant protein C)
- GCK (glucokinase)
- PPP3CA (protein phosphatase 3 catalytic subunit alpha)
- SRF (serum response factor)
